Gene list: protein export from nucleus (GO:0006611)
Species: Saccharomyces cerevisiae
Database: YeastEnrichr library GO Biological Process 2018
Set type: genes annotated to a Gene Ontology biological process

Genes (12):
BCP1 CRM1 CSE1 MSN5 NUP120 NUP159 NUP2 NUP60 NUP82 SAC3 UBS1 YRB2
